Gene set: regulation of response to ethanol (GO:1901416)
Species: Drosophila melanogaster
Database: FlyEnrichr library GO Biological Process GeneRIF
Set type: genes linked to the term through PubMed papers that mention both

Genes (9):
- hang (hangover)
- Hr38 (Hormone receptor-like in 38)
- Men (Malic enzyme)
- Atg16 (Autophagy-related 16)
- dnc (dunce)
- apt (apontic)
- Crz (Corazonin)
- Alk (Anaplastic lymphoma kinase)
- CrzR (Corazonin receptor)
